# RMND5A

Organism: Homo sapiens
Source: miEAA, miRTarBase mature

microRNAs (53):
- hsa-let-7e-5p
- hsa-miR-1245b-3p
- hsa-miR-125b-5p
- hsa-miR-128-3p
- hsa-miR-1289
- hsa-miR-138-5p
- hsa-miR-149-5p
- hsa-miR-152-3p
- hsa-miR-17-3p
- hsa-miR-203a-3p
- hsa-miR-20a-3p
- hsa-miR-21-5p
- hsa-miR-212-5p
- hsa-miR-22-3p
- hsa-miR-23b-3p
- hsa-miR-27a-3p
- hsa-miR-27b-3p
- hsa-miR-3064-5p
- hsa-miR-3189-3p
- hsa-miR-3194-3p
- hsa-miR-33a-5p
- hsa-miR-33b-5p
- hsa-miR-342-3p
- hsa-miR-3688-3p
- hsa-miR-412-3p
- hsa-miR-4301
- hsa-miR-431-5p
- hsa-miR-4330
- hsa-miR-4418
- hsa-miR-4528
- hsa-miR-4635
- hsa-miR-4738-3p
- hsa-miR-4794
- hsa-miR-487a-5p
- hsa-miR-487b-5p
- hsa-miR-509-3-5p
- hsa-miR-509-5p
- hsa-miR-5093
- hsa-miR-510-3p
- hsa-miR-548ac
- hsa-miR-548av-3p
- hsa-miR-548bb-3p
- hsa-miR-548d-3p
- hsa-miR-548h-3p
- hsa-miR-548z
- hsa-miR-549a-3p
- hsa-miR-5691
- hsa-miR-570-3p
- hsa-miR-6499-3p
- hsa-miR-6504-5p
- hsa-miR-664a-5p
- hsa-miR-6805-3p
- hsa-miR-8076
